# PMC2781748-btp510 Supplemental 5 network.txt--MAP2K3 MAP2K3

Organism: Homo sapiens
Source: Enrichr library Rummagene kinases
Set type: gene sets mined from supplementary tables of open-access papers
Resource: https://rummagene.com/

Genes (160):
FST, MAP3K14, RAF1, BRAF, MAP3K6, RAPGEF1, PDPK1, KIR2DS2, EGFR, PTPN11, ZAP70, MAPKAPK5, FARP2, ONECUT1, CXCL1, VEGFA, CASP3, YES1, CXCR4, CD48, MAPT, CASP9, SLIT2, RASGRP3, KIR2DS4,
VEGFC, PDX1, TP53, MAP4K4, RAC1, MAP2K4, BCL2, VCAM1, CDH1, SOCS3, EIF4B, LEPR, RASGRP1, CTNNB1, MAP3K10, PDPK2P, KIR3DL2, MAP3K7, CCL5, CDKN1A, KIR2DL2, MAP2K1, PPP5C, ATF4, MAP3K5,
SRC, ELK1, BAD, PCNA, SLIT1, TRADD, CXCL2, NEUROG3, KIR3DS1, ILK, DRD2, GSK3B, IQGAP1, LCP2, NLK, KIR2DL5A, TRAF6, LTA, FADD, CXCL3, FOXO1, GAB2, SYK, INS, TYROBP,
KIR2DS5, TNFRSF1A, IKBKB, MET, MAP3K1, MTOR, RND1, ROBO3, MAP2K6, INSR, MAP4K1, JUND, TRAF2, PTPRC, SLC9A1, STAT3, KIR3DP1, PTK2B, KIR2DL1, MAP2K2, RHEB, TNF, KIR2DS1, LCK, KIR3DL3,
MAP2K3, HGF, PPM1A, MAP2K7, GRB2, CDC25B, ELK4, GNG12, MAX, CD244, MECOM, GAB4, CD247, PKMYT1, KIR2DL4, LTBP1, MAP3K8, RPS6, PTK2, CXXC4, TNFRSF1B, RHOA, FAS, ATF2, KIR2DL3,
MAP3K20, TNFSF10, KIR3DL1, JUN, PLK1, RB1, PAX6, CISH, FCER1G, DDIT3, CD28, DOCK1, CDC42, MEF2C, KIR2DL5B, CTNND1, CDC25A, IFNG, KIR2DS3, FYN, HIF1A, ADAM17, FOS, CD80, SH2D1A,
HBEGF, KDR, CASP8, ADAM10, BCL2L1, PAK1, ARHGEF6, ROBO1, MOS, KIR2DP1

Study: PMC2781748
